# neutrophil - Spleen

Organism: Homo sapiens
Source: Enrichr library HuBMAP ASCTplusB augmented 2022
Set type: marker genes of a cell type
Resource: https://hubmapconsortium.github.io/ccf-asct-reporter/

Genes (104):
MPO, RP11-43F13.1, CEACAM8, FUT4, PARP12, SSX2IP, MID1IP1, TATDN2, ADO, ZNF12, GCH1, TDRD6, TMEM185B, WSB2, SH3BP1, CNRIP1, PI4K2A, HSPB8, CCSAP, PRTN3, CTDP1, VHL, IPMK, PPFIA1, RBAK,
SREK1IP1, ZNF587B, NUS1, ZDHHC7, LRRC8B, RP11-574K11.31, NELFB, CAVIN2, ASPHD2, LRRC37BP1, ZNF558, STAB1, GP9, CCNYL1, DFFB, SMIM13, FUBP3, ZBED1, TNIP2, SLC25A30, DONSON, COL13A1, PPP1R3D, ELANE, LTB4R2,
SIGLEC1, ZNF641, KCTD2, LEPR, PPP1R35, HOMEZ, TMEM51, RMP64, HK3, APPL2, DYNC2I1, ARHGAP19, BPI, CADPS2, IER3, SLFN12, ABCB10, CDYL, MAP2K1, ABHD17A, AVEN, RAB11FIP2, ZNF25, CREBL2, RAB3IL1,
PPM1M, TLE5, KLHL42, S100A16, ZCCHC3, FOXK2, RTN1, ZNF304, TLNRD1, GFOD3P, ITPK1, PABIR2, PI4K2B, CASTOR3P, CRELD2, SLC71A3P, LAMB2, AC006978.6, CCDC137, DEFA4, ALDH1A1, GFER, OLFML2B, FADD, NFKBIB,
MYCT1, STX2, LCN2, EDNRB
